cyclic purine nucleotide metabolic process (GO:0052652)
Caenorhabditis elegans, WormEnrichr library GO Biological Process GeneRIF

Set type: genes linked to the term through PubMed papers that mention both

Genes (21):
gcy-35, tax-4, cebp-1, glb-5, kin-1, atgl-1, hif-1, ets-4, gcy-14, daf-11, kcc-3, sacy-1, gcy-36, odr-1, hsf-1, gcy-8, egl-4, svh-2, gpa-3, lid-1, lat-1
